Gene set: MP_INCREASED_GLUCAGON_SECRETION
Species: Mus musculus
Database: MSigDB 2026.2.Mm, Mammalian Phenotype Ontology
Description: greater than normal production or release of this hormone secreted by the alpha cells of the islets of Langerhans; it normally plays a role in regulation of blood glucose concentration, ketone metabolism, and other biochemical and physiological processes
Exact source: MP:0002710

Members (9):
- Wfs1 (wolframin ER transmembrane glycoprotein)
- Lepr (leptin receptor)
- Cadps2 (Ca2+-dependent activator protein for secretion 2)
- Paupar (Pax6 upstream antisense RNA)
- Pdx1 (pancreatic and duodenal homeobox 1)
- Mir375 (microRNA 375)
- Thra (thyroid hormone receptor alpha)
- Aldh1b1 (aldehyde dehydrogenase 1 family, member B1)
- Gcgr (glucagon receptor)
